microRNA set: GO0002726 positive regulation of t cell cytokine production
Species: Mus musculus
Database: miEAA, miRWalk GO mature

microRNAs (5):
mmu-miR-136-5p, mmu-miR-146a-5p, mmu-miR-181a-5p, mmu-miR-340-5p, mmu-miR-34b-5p
